microRNA set: Rest
Species: Mus musculus
Database: miEAA, TransmiR Transcription factors precursor

microRNAs (142):
mmu-mir-33, mmu-mir-12180, mmu-mir-466b-4, mmu-mir-147, mmu-mir-669a-4, mmu-mir-297c, mmu-mir-6236, mmu-mir-466b-6, mmu-mir-3967, mmu-mir-3064, mmu-mir-5122, mmu-mir-6374, mmu-mir-466g, mmu-mir-466n, mmu-mir-124-1, mmu-mir-1945, mmu-mir-101c, mmu-mir-7648, mmu-mir-669h, mmu-mir-129-2, mmu-mir-669m-1, mmu-mir-486a, mmu-mir-466c-3, mmu-mir-5617, mmu-mir-124-2,
mmu-mir-6993, mmu-mir-669l, mmu-mir-467a-10, mmu-mir-467a-5, mmu-mir-467a-9, mmu-mir-466b-8, mmu-mir-669a-12, mmu-mir-297a-3, mmu-mir-669p-1, mmu-mir-297b, mmu-mir-669a-7, mmu-mir-3091, mmu-mir-669b, mmu-mir-6418, mmu-mir-467d, mmu-mir-466p, mmu-mir-466e, mmu-mir-7067, mmu-mir-6402, mmu-mir-467a-4, mmu-mir-7066, mmu-mir-669a-11, mmu-mir-466f-1, mmu-mir-124-3, mmu-mir-7000,
mmu-mir-466b-7, mmu-mir-7a-1, mmu-mir-21a, mmu-mir-669f, mmu-mir-132, mmu-mir-212, mmu-mir-26a-2, mmu-mir-9-2, mmu-mir-6975, mmu-mir-466m, mmu-mir-1964, mmu-mir-466c-2, mmu-mir-3078, mmu-mir-467a-1, mmu-mir-6936, mmu-mir-297a-4, mmu-mir-466l, mmu-mir-9-1, mmu-mir-137, mmu-mir-7226, mmu-mir-690, mmu-mir-669k, mmu-mir-669a-9, mmu-mir-669a-1, mmu-mir-467a-8,
mmu-mir-702, mmu-mir-669d-2, mmu-mir-467a-3, mmu-mir-297a-2, mmu-mir-9-3, mmu-mir-129b, mmu-mir-139, mmu-mir-7b, mmu-mir-669a-2, mmu-mir-1903, mmu-mir-467b, mmu-mir-153, mmu-mir-466b-1, mmu-mir-692-2, mmu-mir-466b-3, mmu-mir-1843a, mmu-mir-669d, mmu-mir-22, mmu-mir-466c-1, mmu-mir-669g, mmu-mir-467a-6, mmu-mir-466f-3, mmu-mir-5098, mmu-mir-466f-2, mmu-mir-466b-2,
mmu-mir-185, mmu-mir-466a, mmu-mir-466o, mmu-mir-423, mmu-mir-5126, mmu-mir-466d, mmu-mir-669o, mmu-mir-330, mmu-mir-669i, mmu-mir-669j, mmu-mir-8114, mmu-mir-669p-2, mmu-mir-669a-5, mmu-mir-7647, mmu-mir-12192, mmu-mir-7235, mmu-mir-7a-2, mmu-mir-3535, mmu-mir-669a-10, mmu-mir-7017, mmu-mir-7047, mmu-mir-669c, mmu-mir-467a-2, mmu-mir-204, mmu-mir-1932,
mmu-mir-669a-8, mmu-mir-8094, mmu-mir-6769b, mmu-mir-467a-7, mmu-mir-546, mmu-mir-466b-5, mmu-mir-7039, mmu-mir-669a-6, mmu-mir-466h, mmu-mir-135b, mmu-mir-6901, mmu-mir-467c, mmu-mir-669a-3, mmu-mir-669e, mmu-mir-346, mmu-mir-669m-2, mmu-mir-467e
